SLC4A10 (Homo sapiens): relations recorded in curated interaction databases

SLC4A10 interacts with APOA1 (IntAct) [PMID 33845483]; CBFB (IntAct) [PMID 20195357]; CEP72 (BioGRID) [PMID 23443559]; CIT (BioGRID) [PMID 31586073]; FOS (IntAct) [PMID 20195357]; PRNP (IntAct/BioGRID) [PMID 29791485].